Organism: Homo sapiens
Source: ChEA3 tissue library, adipose
Content: genes co-expressed with the factor in samples of this tissue

Co-expressed genes (300):
RP11-488C13.1, HOXA1, PIGA, FAM86EP, RP11-196I18.3, KCNIP4, ZSCAN12P1, NSUN6, GAPDHP2, FTLP3, PARP4P2, KB-67B5.12, RP11-832N8.1, RPL3P8, AL353662.1, EIF3LP2, VENTXP4, RPL7AP64, GAPDHP33, ALDH8A1, SERPINE3, C10orf95, RP11-110J1.2, SERINC4, UTS2,
CSTL1, CH17-385C13.2, TRIM13, CTU2, ZKSCAN4, RP11-124D2.7, TESK2, FGF9, METTL2B, C17orf107, BTBD10, BHLHE22, RP5-862P8.2, ASGR1, GBA1LP, ZNF85, ZSCAN21, SUV39H2, SIGLEC7, EEF1AKMT1, CHRNB2, RPL6P27, ELP4, SETP5, CENPI,
RAB29, ZCCHC4, PPBP, POC1B-GALNT4, FRMPD1, KLC3, RP11-804M7.1, CLBA1, NDUFC2-KCTD14, GGH, ZNF320, SPP2, MMRN1, CSNK2A3, NEUROD2, GPATCH3, IL12RB1, PLAG1, ADRA2B, RPL19P14, ZNG1B, ZNF518B, GLIPR1L2, COMMD3-BMI1, PDZK1,
TENT5C, MIEF2, PTPRT, C8orf44, BCL2L11, LUZP2, OTUD3, DNAJC17, ZC3HAV1, CRIPT, ANKAR, POMK, ABHD17B, RNF8, GTF2B, PDGFC, DCAF10, KLHL27, TMC5, ZNF829, TRMT44, MTND5P11, ZNF398, KCNJ5, DCTN5,
HMGN5, YOD1, CLEC12A, RPSAP48, TTL, L3MBTL4, SLC38A6, RPA3, STMP1, RNF123, EIF4A2, INTS7, H2BC8, EPC2, TIGD2, IFT22, GNL3, NAMPTP1, H2BC26, NSMCE3, CMTM6, TRUB1, TSNARE1, NOP56, NUTM2D,
MCAT, CEP57L1, ZNF121, AC010886.2, H2AC18, RPL7A, ZC3H12A, SLC2A13, ANKMY1, AC006116.27, AP4M1, FAM86C2P, H3C15, H3C14, FSD1, CEP85L, SCLY, GRAP2, SNAI3, RAB27B, MRPS21P1, Z97634.3, EXOC6, PPP1R26P4, OAZ3,
AC004158.1, RP11-325P15.1, NAPB, METTL6, RP11-424C20.2, THAP12P2, FAM184B, MCMBP, SYMPK, GDPD1, DCDC2, WDR59, XK, LAMC2, TOPORS, UBQLNL, BACH2, MTATP6P2, C5orf24, DNM1P46, PCDHGB2, ADCY9, AMFR, SAMTOR, GCM1,
NFKBIE, TXNDC16, RP11-315D16.2, FOXF2, LYSMD3, BRIX1, PDCL3, CRPPA, RHOF, FBXO48, PIGV, WBP1, SESN1, TMEM213, CTR9, METTL8, PSMG1, RP5-877J2.1, SELENOK, CH17-64J14.4, UMPS, RPL17, HPSE, SLC67A1-AS, CDKAL1,
STUM, PARD6G, TUBD1, IPO8, C3orf70, RACK1, TUBB1, XKR8, CABP4, PIGB, VENTX, H4C16, CCNL1, POC1B, VSIG2, ADAT1, CLCN5, DUSP11, SRBD1, ZC2HC1A, FBH1, RPS6KA1, CFAP68, DNAL4, DOK5,
DNAH1, KDM4A, LMOD3, ZNF548, POGLUT1, LA16C-431H6.6, MITF, GREB1, CTD-2265D6.2, C16orf89, MCUB, ZNF75A, AKAP19, LAGE3, FBXW11, CSTF1, NAA80, SLC25A32, HRK, WDR76, NXPE3, ZNF302, REREP1Y, RP11-212D3.2, PAQR5,
SNCA, LNX2, ZFP91-CNTF, PIGM, UBE2Q2P1, RSPH3, RBMY2AP, RP11-502F1.2, AARSD1, RP11-19N8.6, RPL5, ITGA2B, RP11-457D20.1, RP11-449H3.3, TEX2, ASCC1, AC093787.1, SAPCD2P1, RPSAP35, LIN28AP1, RBMY2CP, RBMY2DP, ATF1, RP11-402P6.6, RP11-157E21.2,
RP11-427G18.1, RP1-283E3.4, CTC-369M3.1, ELOCP32, AC109638.1, RP11-521D12.4, TSPY15P, RP11-552J9.6, PHKG1P4, RPS15AP34, RP11-77B22.1, CTBS, AC010141.1, RP11-441G8.1, LSM1P2, RP11-24P24.1, RP11-42L13.2, RP5-1100H13.3, AC006328.9, AC009494.3, CTD-2526L21.2, ZNF510, RP11-419N10.6, RP11-666A1.7, RP11-421E17.4

Transcription factor: ZNF277 (zinc finger protein 277)
